Gene set: small male preputial glands
Species: Mus musculus (genes given as human orthologs)
Database: Harmonizome dataset MPO Gene-Phenotype Associations
Description: reduced size of the sebaceous glands of the corona and neck of the glans penis (Mammalian Phenotype Ontology, MP_0002716)
Link: http://www.informatics.jax.org/searches/Phat.cgi?id=MP:0002716
Set type: phenotype
Association: gene-phenotype associations from phenotyping studies of knockout mice
Measurement: association by various assays depending on phenotype

Genes (7):
- KISS1 (KiSS-1 metastasis suppressor)
- PTCH1 (patched 1)
- MAB21L1 (mab-21 like 1)
- LEPR (leptin receptor)
- KISS1R (KISS1 receptor)
- GNRHR (gonadotropin releasing hormone receptor)
- NHLH2 (nescient helix-loop-helix 2)
